Organism: Nakaseomyces glabratus CBS 138
Source: Candida Genome Database phenotype annotations

Genes whose perturbation gives this phenotype (4):
- MDM10 (Mdm10p): null, haploid, classical genetics, 3% glycerol for 3 days at 30 deg, normal growth on glycerol medium PMID:36836353
- TRR2 (thioredoxin-disulfide reductase TRR2): null, haploid, classical genetics, on both synthetic medium and YPD PMID:37105080
- GEM1 (ERMES complex Ca(2+)-binding regulatory GTPase GEM1): null, haploid, classical genetics, normal growth on glucose but not glycerol PMID:36836353
- TRR1 (thioredoxin-disulfide reductase TRR1): null, haploid, classical genetics, on both synthetic medium and YPD PMID:37105080

Phenotype: vegetative growth: normal
Growth under standard culture conditions (liquid or solid media).
